# Nelfb (negative elongation factor complex member B) (part 3 of 3)

Organism: Mus musculus
Source: TFLink, small- and large-scale evidence

Targets, continued:
Rars2, Rasa1, Rasa2, Rasa3, Rasa4, Rasal2, Rasl11a, Rasl11b, Rassf1, Rassf7, Raver1, Rb1, Rb1cc1, Rbak, Rbbp4, Rbbp5, Rbbp6, Rbbp7, Rbbp9, Rbck1, Rbfa, Rbfox2, Rbfox3, Rbis, Rbl1,
Rbl2, Rbm10, Rbm12, Rbm12b2, Rbm14, Rbm15, Rbm18, Rbm19, Rbm22, Rbm25, Rbm26, Rbm27, Rbm3, Rbm34, Rbm38, Rbm39, Rbm41, Rbm42, Rbm43, Rbm45, Rbm4b, Rbm6, Rbm7, Rbm8a, Rbms1,
Rbsn, Rbx1, Rc3h1, Rc3h2, Rcan1, Rcan3, Rcbtb2, Rcc1, Rcc2, Rccd1, Rce1, Rchy1, Rcl1, Rcn3, Rdh11, Rdh12, Rdh13, Recql, Recql4, Recql5, Rela, Relb, Relch, Rell1, Rell2,
Relt, Renbp, Repin1, Reps1, Rer1, Rere, Resf1, Retn, Retreg2, Retreg3, Retsat, Rev1, Rexo1, Rexo2, Rexo4, Rexo5, Rfc1, Rfc2, Rfc4, Rfc5, Rfesd, Rfk, Rft1, Rfwd3, Rfx1,
Rfx3, Rfx7, Rfxank, Rfxap, Rgcc, Rgl1, Rgl2, Rgl3, Rgma, Rgmb, Rgp1, Rgs16, Rgs2, Rgs3, Rgs4, Rgs9bp, Rhbdd1, Rhbdd2, Rhbdd3, Rheb, Rhob, Rhobtb1, Rhoc, Rhoj, Rhot1,
Rhot2, Rhou, Ribc1, Ric8a, Ric8b, Rictor, Rida, Rilpl2, Rin1, Rin2, Ring1, Rint1, Riok3, Riox1, Ripk2, Ripk3, Rit1, Rita1, Rlf, Rlim, Rmc1, Rmdn1, Rmdn3, Rmi1, Rmnd1,
Rmnd5a, Rmnd5b, Rmp64, Rnaseh1, Rnaseh2a, Rnaseh2c, Rnasek, Rnd1, Rnd2, Rnd3, Rnf10, Rnf103, Rnf11, Rnf111, Rnf113a1, Rnf113a2, Rnf114, Rnf115, Rnf122, Rnf123, Rnf130, Rnf135, Rnf14, Rnf146, Rnf149,
Rnf157, Rnf166, Rnf167, Rnf169, Rnf170, Rnf181, Rnf185, Rnf187, Rnf19a, Rnf2, Rnf20, Rnf213, Rnf214, Rnf215, Rnf216, Rnf217, Rnf220, Rnf24, Rnf25, Rnf31, Rnf32, Rnf34, Rnf38, Rnf4, Rnf40,
Rnf43, Rnf44, Rnf5, Rnf6, Rnf7, Rnf8, Rnft1, Rnft2, Rngtt, Rnh1, Rnmt, Rnpc3, Rnpep, Rnps1, Ro60, Robo1, Rock1, Ropn1l, Rp2, Rpa1, Rpain, Rpap1, Rpap2, Rpap3, Rpe,
Rpf1, Rpf2, Rpgrip1l, Rpia, Rpl10, Rpl10a, Rpl11, Rpl12, Rpl13, Rpl13a, Rpl14, Rpl15, Rpl17, Rpl18, Rpl18a, Rpl19, Rpl21, Rpl22, Rpl22l1, Rpl23, Rpl23a, Rpl24, Rpl26, Rpl27, Rpl27a,
Rpl28, Rpl29, Rpl3, Rpl31, Rpl32, Rpl34, Rpl35, Rpl35a, Rpl36, Rpl36a, Rpl37, Rpl37a, Rpl38, Rpl39, Rpl4, Rpl41, Rpl5, Rpl6, Rpl7, Rpl7a, Rpl7l1, Rpl8, Rpl9, Rplp0, Rplp1,
Rplp2, Rpn2, Rpp14, Rpp25l, Rpp30, Rpp38, Rpp40, Rprd1b, Rprd2, Rps10, Rps11, Rps12, Rps13, Rps14, Rps15, Rps15a, Rps16, Rps17, Rps18, Rps19, Rps19bp1, Rps2, Rps20, Rps21, Rps23,
Rps24, Rps25, Rps26, Rps27, Rps27a, Rps27l, Rps28, Rps29, Rps3, Rps3a1, Rps4x, Rps5, Rps6, Rps6ka2, Rps6ka4, Rps6ka5, Rps6kb1, Rps6kb2, Rps6kc1, Rps7, Rps8, Rps9, Rpsa, Rptor, Rpusd1,
Rpusd2, Rpusd4, Rrad, Rraga, Rragc, Rras, Rras2, Rrbp1, Rrm2b, Rrn3, Rrp1, Rrp12, Rrp15, Rrp1b, Rrp36, Rrp7a, Rrp8, Rrp9, Rrs1, Rsbn1, Rsbn1l, Rsl1, Rsl1d1, Rsl24d1, Rsph3a,
Rsph3b, Rsph9, Rspo2, Rspo3, Rspry1, Rsrc1, Rsrc2, Rsrp1, Rsu1, Rtca, Rtcb, Rtel1, Rtf1, Rtf2, Rtl8b, Rtn3, Rtn4, Rtraf, Rubcn, Rubcnl, Rufy1, Rufy2, Rusc1, Rusc2, Rusf1,
Ruvbl1, Ruvbl2, Rwdd2a, Rwdd2b, Rwdd4a, Rxrb, Rxylt1, S100a10, S100a11, S100a16, S100a4, S100a6, S100a7a, S100pbp, S1pr1, S1pr2, Saal1, Sac3d1, Sack1d, Sacs, Sae1, Safb, Safb2, Samd1, Samd10,
Samd4, Samd8, Samhd1, Samm50, Samtor, Sanbr, Sap30, Sap30bp, Sap30l, Sapcd2, Sar1a, Sar1b, Saraf, Sardh, Sars1, Sars2, Sart1, Sart3, Sash1, Sass6, Sat1, Satb2, Sav1, Saxo2, Saxo6,
Saysd1, Sbds, Sbf1, Sbk1, Sbno2, Sc5d, Scaf1, Scaf11, Scaf4, Scaf8, Scamp2, Scamp3, Scamp4, Scand1, Scarb1, Scarb2, Sccpdh, Scfd1, Scfd2, Schip1, Sclt1, Scmh1, Scn3a, Scnm1, Sco1,
Sco2, Scoc, Scp2, Scrn3, Scx, Scyl1, Scyl2, Sdad1, Sdc1, Sdc2, Sdc4, Sde2, Sdf2, Sdf2l1, Sdf4, Sdha, Sdhaf2, Sdhaf4, Sdhb, Sdhd, Sdr39u1, Sec11a, Sec11c, Sec13, Sec14l1,
Sec14l2, Sec16a, Sec16b, Sec22a, Sec22b, Sec22c, Sec23a, Sec23ip, Sec24a, Sec24c, Sec31a, Sec61a1, Sec61a2, Sec61b, Sec61bl, Sec61g, Secisbp2l, Selenof, Selenoh, Selenoi, Selenok, Selenom, Selenon, Selenoo, Selenop,
Selenos, Selenot, Selenow, Selp, Sem1, Sema3c, Sema3f, Sema4b, Sema6c, Senp1, Senp2, Senp3, Senp5, Senp8, Sephs2, Sepsecs, Septin10, Septin11, Septin5, Septin6, Septin7, Septin9, Serac1, Serbp1, Serf2,
Sergef, Serhl, Serinc1, Serinc3, Serinc4, Serinc5, Serp1, Serpina3f, Serpina3g, Serpine1, Serpini1, Sertad1, Sertad2, Sertad3, Sesn1, Sesn3, Set, Setd1a, Setd1b, Setd2, Setd3, Setd5, Setd6, Setdb2, Setmar,
Setx, Sf1, Sf3a1, Sf3a2, Sf3a3, Sf3b1, Sf3b2, Sf3b3, Sf3b4, Sf3b6, Sfpq, Sfr1, Sfrp2, Sfswap, Sft2d1, Sfxn2, Sfxn4, Sfxn5, Sgce, Sgf29, Sgk1, Sgk2, Sgms1, Sgo1, Sgo2,
Sgpp1, Sgsh, Sgta, Sgtb, Sh2b2, Sh2b3, Sh2d3c, Sh3bgrl, Sh3bgrl2, Sh3bgrl3, Sh3bp1, Sh3bp2, Sh3bp5, Sh3d19, Sh3gl1, Sh3yl1, Shank2, Shb, Shc1, Shcbp1, Shf, Shisa5, Shld2, Shmt2, Shoc2,
Shpk, Shprh, Shroom3, Shroom4, Siah1a, Siah1b, Siah2, Sigmar1, Sik2, Sike1, Sil1, Sim2, Simc1, Sin3a, Sin3b, Sipa1, Sipa1l1, Sipa1l3, Sir2l1, Siral2, Sirt1, Sirt2, Sirt3, Sirt4, Sirt6,
Sirt7, Siva1, Six1, Six4, Six5, Ska1, Ska2, Skic8, Skida1, Skp1, Skp2, Slain2, Slbp, Slc10a3, Slc10a6, Slc11a2, Slc12a2, Slc12a4, Slc12a7, Slc15a3, Slc15a4, Slc16a1, Slc16a11, Slc16a13, Slc17a5,
Slc19a1, Slc19a2, Slc1a3, Slc1a4, Slc1a5, Slc20a1, Slc20a2, Slc22a15, Slc22a17, Slc22a21, Slc22a5, Slc23a2, Slc25a1, Slc25a10, Slc25a11, Slc25a15, Slc25a16, Slc25a17, Slc25a19, Slc25a20, Slc25a22, Slc25a25, Slc25a26, Slc25a28, Slc25a29,
Slc25a3, Slc25a30, Slc25a32, Slc25a33, Slc25a36, Slc25a39, Slc25a4, Slc25a40, Slc25a42, Slc25a44, Slc25a46, Slc25a5, Slc25a51, Slc26a11, Slc26a2, Slc27a4, Slc29a3, Slc2a1, Slc2a13, Slc2a4, Slc2a6, Slc2a8, Slc2a9, Slc30a1, Slc30a4,
Slc30a5, Slc30a6, Slc30a7, Slc30a9, Slc31a1, Slc31a2, Slc33a1, Slc35a1, Slc35a2, Slc35a3, Slc35a4, Slc35a5, Slc35b2, Slc35b3, Slc35b4, Slc35c1, Slc35d1, Slc35e1, Slc35e2, Slc35e3, Slc35f6, Slc35h1, Slc36a4, Slc37a3, Slc38a10,
Slc38a12, Slc38a2, Slc38a4, Slc38a6, Slc38a7, Slc38a9, Slc39a1, Slc39a10, Slc39a11, Slc39a13, Slc39a14, Slc39a3, Slc39a6, Slc39a7, Slc39a9, Slc3a2, Slc41a1, Slc41a2, Slc43a3, Slc44a1, Slc45a4, Slc49a4, Slc4a1ap, Slc4a2, Slc4a3,
Slc4a7, Slc50a1, Slc52a2, Slc5a3, Slc5a6, Slc60a2b, Slc61a1, Slc66a1, Slc66a2, Slc66a3, Slc67a2, Slc68a1, Slc68a2, Slc6a19, Slc6a6, Slc6a8, Slc71a2, Slc72a1, Slc75a1, Slc7a1, Slc7a2, Slc7a5, Slc7a6, Slc7a6os, Slc8b1,
Slc9a1, Slc9a5, Slc9a8, Slc9d1, Slco4a1, Slf1, Slf2, Slfn9, Slirp, Slk, Slmap, Sltm, Slu7, Slx1b, Slx4, Slx9, Smad1, Smad2, Smad4, Smad5, Smad6, Smad7, Smap1, Smap2, Smarca4,
Smarca5, Smarcad1, Smarcal1, Smarcc1, Smarcc2, Smarcd1, Smarcd2, Smc1a, Smc2, Smc3, Smc4, Smc5, Smcr8, Smdt1, Smg1, Smg6, Smg7, Smg8, Smg9, Smim11, Smim12, Smim13, Smim14, Smim17, Smim19,
Smim26, Smim29, Smim30, Smim33, Smim7, Smim8, Smn1, Smndc1, Smo, Smox, Smpd2, Smpd3, Smpd4, Smtn, Smu1, Smurf1, Smurf2, Smyd3, Smyd4, Snai1, Snai2, Snap23, Snap29, Snap47, Snapc1,
Snapc2, Snapc3, Snapc4, Snapc5, Snapin, Snd1, Sned1, Snf8, Snhg16, Snip1, Snn, Snrk, Snrnp200, Snrnp25, Snrnp27, Snrnp35, Snrnp40, Snrnp48, Snrnp70, Snrpa, Snrpa1, Snrpb, Snrpb2, Snrpc, Snrpd1,
Snrpd2, Snrpd3, Snrpe, Snrpf, Snrpg, Sntb2, Snu13, Snupn, Snw1, Snx1, Snx12, Snx13, Snx14, Snx15, Snx16, Snx17, Snx18, Snx19, Snx2, Snx29, Snx3, Snx32, Snx33, Snx4, Snx5,
Snx6, Snx7, Snx8, Snx9, Soat1, Socs1, Socs3, Socs4, Socs7, Sod1, Sod2, Son, Sort1, Sos1, Sowahc, Sox4, Sox5, Sox9, Sp1, Sp2, Sp3, Spaca6, Spag4, Spag5, Spag7,
Spag9, Sparc, Spart, Spast, Spata1, Spata17, Spata2, Spata24, Spata2l, Spata33, Spats2, Spc24, Spc25, Spcs2, Spcs3, Spdl1, Spdya, Spdye4b, Specc1, Specc1l, Speg, Spg11, Spg7, Sphk1, Sphk2,
Spin2c, Spin4, Spindoc, Spink10, Spns1, Spop, Spopl, Spout1, Spp1, Sppl2a, Sppl2b, Sppl3, Spr, Spred2, Spred3, Sprtn, Spry2, Spry4, Spryd3, Spryd4, Spsb3, Sptan1, Sptbn4, Sptlc1, Sptlc2,
Sptssa, Spty2d1, Sqle, Sqor, Sqstm1, Sra1, Srbd1, Src, Srd5a1, Srebf1, Srebf2, Srek1ip1, Srf, Srgap2, Srgap3, Sri, Srl, Srm, Srp14, Srp19, Srp68, Srp9, Srpk1, Srpk2, Srpra,
Srprb, Srr, Srrm1, Srrm2, Srrt, Srsf1, Srsf10, Srsf11, Srsf2, Srsf3, Srsf4, Srsf5, Srsf6, Srsf7, Srsf9, Srxn1, Ss18, Ss18l1, Ssb, Ssbp1, Ssbp2, Ssbp3, Ssc4d, Ssh1, Ssh3,
Ssmem1, Ssna1, Ssr1, Ssr2, Ssr3, Ssr4, Ssrp1, St13, St3gal2, St3gal5, St6gal1, Stab2, Stam, Stam2, Stard13, Stard3, Stard3nl, Stard4, Stard5, Stard6, Stard7, Stard9, Stat3, Stau1, Stil,
Stim2, Stimate, Stip1, Stk10, Stk11, Stk11ip, Stk16, Stk17b, Stk24, Stk25, Stk3, Stk32c, Stk35, Stk36, Stk38, Stk38l, Stk4, Stkld1, Stmn1, Stn1, Stom, Stoml1, Stoml2, Strada, Stradb,
Strap, Strip1, Strn3, Strn4, Stt3a, Stx16, Stx17, Stx18, Stx1a, Stx2, Stx4a, Stx5a, Stx8, Stxbp2, Stxbp4, Stxbp5, Styxl1, Sub1, Sucla2, Suclg1, Sufu, Sugct, Sugp1, Sugp2, Sumf1,
Sumf2, Sumo1, Sumo2, Sun1, Supt20, Supt3, Supt4a, Supt5, Supt6, Supt7l, Supv3l1, Surf1, Surf2, Surf4, Suv39h1, Suv39h2, Suz12, Svep1, Svil, Swap70, Swi5, Swsap1, Swt1, Syap1, Syne4,
Syngr2, Syngr4, Synj2bp, Synpo, Sypl1, Sys1, Syt11, Syt7, Syvn1, Szrd1, Szt2, Tab1, Tab3, Tacc1, Tacc3, Taco1, Tada2a, Tada3, Taf1, Taf10, Taf11, Taf12, Taf13, Taf15, Taf1b,
Taf1c, Taf1d, Taf3, Taf4, Taf4b, Taf5, Taf5l, Taf6, Taf6l, Taf7, Taf8, Taf9, Tagln2, Taldo1, Tamalin, Tamm41, Tanc2, Tango2, Tango6, Tank, Taok2, Taok3, Tapbp, Tarbp1, Tarbp2,
Tardbp, Tars1, Tars2, Tas1r1, Tasor2, Tasp1, Tatdn1, Tatdn2, Tatdn3, Tax1bp1, Tax1bp3, Taz, Tbc1d1, Tbc1d10a, Tbc1d10c, Tbc1d12, Tbc1d13, Tbc1d14, Tbc1d15, Tbc1d17, Tbc1d19, Tbc1d2, Tbc1d20, Tbc1d22a, Tbc1d23,
Tbc1d24, Tbc1d25, Tbc1d31, Tbc1d32, Tbc1d5, Tbc1d7, Tbc1d9, Tbca, Tbcc, Tbccd1, Tbce, Tbcel, Tbck, Tbk1, Tbl2, Tbl3, Tbp, Tbpl1, Tbrg1, Tbrg4, Tbx15, Tbx3, Tcaf1, Tcea1, Tcea2,
Tceal8, Tceal9, Tceanc, Tceanc2, Tcerg1, Tcf12, Tcf19, Tcf25, Tcf3, Tcf4, Tcf7l2, Tchp, Tcim, Tcirg1, Tcof1, Tcp1, Tcte2, Tctn1, Tctn3, Tdg, Tdp2, Tdrd3, Tead3, Tec, Tecpr1,
Tecpr2, Tecr, Tedc1, Tedc2, Tefm, Telo2, Tent2, Tent4a, Tent4b, Tent5a, Tepsin, Terf1, Terf2, Terf2ip, Tes, Tesk2, Tesmin, Tet1, Tet2, Tex10, Tex14, Tex2, Tex261, Tex30, Tex9,
Tfam, Tfb1m, Tfb2m, Tfcp2, Tfcp2l1, Tfe3, Tfeb, Tfg, Tfip11, Tfpi, Tfpt, Tfrc, Tgds, Tgfb1i1, Tgfb2, Tgfb3, Tgfbr2, Tgfbr3, Tgfbrap1, Tgif1, Tgif2, Tgs1, Tha1, Thada, Thap1,
Thap12, Thap2, Thap4, Thap7, Thbd, Thbs1, Thbs2, Them6, Thg1l, Thnsl1, Thoc1, Thoc2, Thoc3, Thoc6, Thop1, Thrap3, Thtpa, Thumpd1, Thumpd2, Thumpd3, Tia1, Tial1, Tiam1, Tiam2, Ticam1,
Ticrr, Tigar, Tigd5, Timcc, Timeless, Timm10, Timm10b, Timm17a, Timm21, Timm22, Timm23, Timm29, Timm44, Timm50, Timm8b, Timm9, Timmdc1, Timp1, Timp3, Tinf2, Tiparp, Tipin, Tiprl, Tjap1, Tjp1,
Tk2, Tkt, Tlcd1, Tlcd2, Tlcd3a, Tle1, Tle3, Tle4, Tle6, Tlk2, Tln1, Tlnrd1, Tlr3, Tm2d1, Tm2d3, Tm4sf1, Tm7sf2, Tm9sf2, Tm9sf3, Tm9sf4, Tma16, Tma7, Tmbim1, Tmbim4, Tmbim6,
Tmc6, Tmcc1, Tmcc2, Tmco1, Tmco6, Tmed1, Tmed10, Tmed2, Tmed3, Tmed4, Tmed7, Tmed9, Tmeff2, Tmem101, Tmem106a, Tmem106b, Tmem107, Tmem109, Tmem11, Tmem115, Tmem116, Tmem120a, Tmem120b, Tmem123, Tmem126a,
Tmem126b, Tmem128, Tmem129, Tmem131, Tmem131l, Tmem132a, Tmem135, Tmem138, Tmem141, Tmem143, Tmem14a, Tmem150a, Tmem151a, Tmem154, Tmem158, Tmem161a, Tmem161b, Tmem165, Tmem168, Tmem170b, Tmem175, Tmem177, Tmem179b, Tmem18, Tmem183a,
Tmem184b, Tmem184c, Tmem185a, Tmem19, Tmem201, Tmem203, Tmem208, Tmem209, Tmem214, Tmem216, Tmem218, Tmem219, Tmem222, Tmem223, Tmem230, Tmem234, Tmem237, Tmem240, Tmem242, Tmem245, Tmem248, Tmem256, Tmem258, Tmem260, Tmem263,
Tmem35b, Tmem38a, Tmem39a, Tmem39b, Tmem41a, Tmem41b, Tmem42, Tmem50a, Tmem59, Tmem60, Tmem63a, Tmem63b, Tmem65, Tmem67, Tmem68, Tmem69, Tmem70, Tmem87a, Tmem87b, Tmem94, Tmem97, Tmf1, Tmod3, Tmpo, Tmppe,
Tmprss6, Tmsb10, Tmsb4x, Tmt1a, Tmtc2, Tmtc3, Tmtc4, Tmub1, Tmx1, Tmx3, Tnfaip1, Tnfaip2, Tnfaip3, Tnfaip8, Tnfaip8l1, Tnfrsf10b, Tnfrsf12a, Tnfrsf1a, Tnfrsf1b, Tnfrsf22, Tnfrsf23, Tnfrsf9, Tnfsf12, Tnfsf9, Tnfsfm13,
Tnip1, Tnip2, Tnks, Tnks2, Tnpo1, Tnpo3, Tnrc18, Tnrc6b, Tnrc6c, Tns3, Tob1, Tob2, Toe1, Togaram1, Tollip, Tom1l2, Tomm20, Tomm22, Tomm34, Tomm40, Tomm5, Tomm6, Tomm7, Top1, Top1mt,
Top2a, Top2b, Top3a, Top3b, Topbp1, Topors, Tor1a, Tor1aip2, Tor1b, Tor2a, Tor4a, Tox4, Tpcn1, Tpcn2, Tpd52l2, Tph2, Tpi1, Tpk1, Tpm1, Tpm2, Tpm4, Tpmt, Tpp1, Tpp2, Tpr,
Tpra1, Tprkb, Tprn, Tpst1, Tpst2, Tpt1, Tpx2, Tra2a, Tra2b, Trabd, Tradd, Traf2, Traf4, Traf5, Traf6, Traf7, Traip, Trak2, Tram2, Trap1, Trappc1, Trappc11, Trappc12, Trappc13, Trappc14,
Trappc2, Trappc2b, Trappc2l, Trappc5, Trappc6b, Trappc8, Trdmt1, Trex1, Triap1, Trib1, Trim11, Trim16, Trim17, Trim2, Trim23, Trim24, Trim25, Trim26, Trim27, Trim3, Trim32, Trim35, Trim37, Trim39, Trim41,
Trim46, Trim47, Trim56, Trim59, Trim68, Triobp, Trip10, Trip11, Trip12, Trip13, Trip4, Trip6, Trir, Trit1, Trmo, Trmt1, Trmt10a, Trmt10b, Trmt10c, Trmt11, Trmt112, Trmt13, Trmt1l, Trmt2a, Trmt2b,
Trmt44, Trmt5, Trmt6, Trmt61a, Trmu, Trnau1ap, Trnt1, Troap, Trp53, Trp53bp2, Trp53i13, Trp53inp1, Trp53inp2, Trp53rka, Trp53rkb, Trpc4ap, Trpm4, Trpm8, Trpt1, Trpv2, Trrap, Trub1, Trub2, Tsacc, Tsc22d1,
Tsc22d2, Tsc22d3, Tsc22d4, Tsen15, Tsen2, Tsen34, Tsen54, Tsfm, Tsg101, Tsga10, Tshz1, Tsku, Tsn, Tsnax, Tsnaxip1, Tspan14, Tspan4, Tspan6, Tspan9, Tspo, Tspyl1, Tspyl2, Tspyl4, Tsr1, Tsr2,
Tsr3, Tssc4, Tssk6, Tst, Tstd2, Ttbk2, Ttc1, Ttc13, Ttc14, Ttc16, Ttc17, Ttc19, Ttc21a, Ttc23, Ttc27, Ttc28, Ttc33, Ttc38, Ttc39b, Ttc39d, Ttc4, Ttc41, Ttc5, Ttc7, Ttc8,
Ttc9c, Ttf1, Ttf2, Tti1, Tti2, Ttk, Ttl, Ttll1, Ttll11, Ttll12, Ttll4, Ttll5, Ttpal, Ttyh2, Ttyh3, Tuba1a, Tuba1b, Tuba4a, Tubb2a, Tubb2b, Tubb4b, Tubb5, Tubb6, Tubd1, Tube1,
Tubg2, Tubgcp2, Tubgcp3, Tubgcp4, Tubgcp5, Tubgcp6, Tufm, Tulp3, Tulp4, Tusc3, Tut1, Tut7, Tvp23a, Tvp23b, Twf2, Twist1, Twnk, Twsg1, Txlna, Txlng, Txn1, Txn2, Txndc11, Txndc12, Txndc15,
Txndc17, Txndc5, Txndc9, Txnip, Txnl1, Txnl4a, Txnrd1, Tyms, Tyro3, Tysnd1, Tyw1, Tyw2, Tyw3, Tyw5, Tzmp1, U2af1, U2af1l4, U2af2, U2surp, Uap1, Uap1l1, Uba1, Uba2, Uba3, Uba5,
Uba52, Uba6, Ubac2, Ubald1, Ubap1, Ubap2l, Ubash3b, Ubb, Ubc, Ube2a, Ube2b, Ube2c, Ube2d1, Ube2d2a, Ube2d3, Ube2e1, Ube2f, Ube2g1, Ube2g2, Ube2h, Ube2i, Ube2j1, Ube2j2, Ube2k, Ube2l3,
Ube2m, Ube2n, Ube2q1, Ube2r2, Ube2s, Ube2t, Ube2v1, Ube2v2, Ube2w, Ube2z, Ube3a, Ube3b, Ube3c, Ube4a, Ubfd1, Ubiad1, Ubl4a, Ubl5, Ubl7, Ublcp1, Ubn1, Ubn2, Ubox5, Ubp1, Ubqln1,
Ubqln2, Ubr1, Ubr3, Ubr4, Ubr5, Ubtd2, Ubxn1, Ubxn2b, Ubxn6, Ubxn7, Uchl5, Uck1, Uck2, Uckl1, Uevld, Ufc1, Ufd1, Ufl1, Ufsp1, Ufsp2, Ugcg, Ugdh, Uggt2, Ugp2, Uhmk1,
Uhrf1, Uhrf2, Uimc1, Ulk1, Ulk3, Umps, Unc119b, Unc13a, Unc13c, Unc45a, Unc50, Unc5b, Unc93b1, Unk, Unkl, Upf1, Upf2, Upf3a, Upf3b, Uprt, Uqcc1, Uqcc2, Uqcc4, Uqcc5, Uqcc6,
Uqcr10, Uqcr11, Uqcrb, Uqcrc1, Uqcrc2, Uqcrfs1, Uqcrh, Uqcrq, Urb2, Urgcp, Uri1, Urm1, Urod, Uros, Usb1, Use1, Usf1, Usf2, Uso1, Usp1, Usp10, Usp14, Usp15, Usp16, Usp18,
Usp19, Usp21, Usp22, Usp25, Usp27x, Usp28, Usp29, Usp3, Usp30, Usp32, Usp33, Usp36, Usp37, Usp38, Usp39, Usp4, Usp42, Usp45, Usp47, Usp48, Usp5, Usp53, Usp8, Uspl1, Ust,
Utp11, Utp14a, Utp14b, Utp15, Utp20, Utp23, Utp25, Utp3, Utp4, Utp6, Uvrag, Uvssa, Uxs1, Uxt, Vac14, Vamp1, Vamp2, Vamp3, Vamp4, Vapa, Vars2, Vash2, Vasn, Vbp1, Vcan,
Vcf1, Vcf2, Vcl, Vcp, Vcpip1, Vcpkmt, Vdac1, Vdac2, Vdac3, Vegfa, Vezf1, Vezt, Vgll3, Vgll4, Vhl, Vim, Vipas39, Virma, Vkorc1, Vkorc1l1, Vma12, Vma21, Vma22, Vmac, Vmp1,
Vopp1, Vpreb1a, Vps11, Vps13d, Vps16, Vps18, Vps25, Vps26a, Vps26b, Vps26c, Vps28, Vps29, Vps33a, Vps33b, Vps35, Vps35l, Vps37a, Vps37b, Vps39, Vps41, Vps45, Vps4a, Vps4b, Vps50, Vps51,
Vps52, Vps53, Vps54, Vps72, Vps8, Vps9d1, Vrk1, Vrk3, Vsig10, Vsir, Vta1, Vti1a, Vti1b, Wac, Wapl, Wars1, Wasf1, Wasf2, Washc1, Washc3, Washc5, Wasl, Wbp1, Wbp11, Wbp1l,
Wbp4, Wdfy1, Wdfy2, Wdhd1, Wdpcp, Wdr1, Wdr11, Wdr12, Wdr18, Wdr19, Wdr24, Wdr25, Wdr26, Wdr3, Wdr31, Wdr33, Wdr35, Wdr36, Wdr37, Wdr4, Wdr41, Wdr43, Wdr45, Wdr45b, Wdr46,
Wdr47, Wdr48, Wdr5, Wdr53, Wdr55, Wdr7, Wdr70, Wdr73, Wdr74, Wdr75, Wdr76, Wdr77, Wdr81, Wdr82, Wdr83, Wdr89, Wdr90, Wdr91, Wdsub1, Wdtc1, Wfdc3, Wfs1, Whamm, Wipf1, Wipf2,
Wipi1, Wipi2, Wiz, Wls, Wnk1, Wnk4, Wnt7a, Wrap53, Wrap73, Wrn, Wsb1, Wsb2, Wtap, Wwc2, Wwox, Wwp2, Wwtr1, Xab2, Xbp1, Xiap, Xkr5, Xkr6, Xpa, Xpc, Xpnpep1,
Xpnpep3, Xpo1, Xpo4, Xpo6, Xpo7, Xpot, Xrcc1, Xrcc2, Xrcc3, Xrcc5, Xrcc6, Xrn1, Xrn2, Xrra1, Xtbd1, Xxylt1, Yae1d1, Yap1, Yars1, Ybx1, Yeats2, Yeats4, Yes1, Yif1a, Yif1b,
Yipf1, Yipf2, Yipf3, Yipf4, Yipf5, Yipf6, Yjefn3, Yju2, Yju2b, Ykt6, Ylpm1, Yme1l1, Yod1, Ypel1, Ypel3, Ypel5, Ythdc1, Ythdf1, Ythdf3, Ywhab, Ywhae, Ywhag, Ywhah, Ywhaq, Yy2,
Zbed3, Zbed4, Zbed6, Zbtb10, Zbtb12, Zbtb17, Zbtb20, Zbtb21, Zbtb24, Zbtb26, Zbtb3, Zbtb33, Zbtb34, Zbtb35, Zbtb37, Zbtb38, Zbtb40, Zbtb41, Zbtb43, Zbtb44, Zbtb46, Zbtb48, Zbtb49, Zbtb5, Zbtb6,
Zbtb7a, Zbtb7b, Zbtb8os, Zbtb9, Zc2hc1a, Zc2hc1c, Zc3h11a, Zc3h12c, Zc3h13, Zc3h15, Zc3h18, Zc3h3, Zc3h6, Zc3h7a, Zc3h8, Zc3hav1, Zc3hc1, Zcchc10, Zcchc14, Zcchc17, Zcchc2, Zcchc3, Zcchc4, Zcchc7, Zcchc8,
Zcchc9, Zcrb1, Zdhhc12, Zdhhc13, Zdhhc14, Zdhhc17, Zdhhc20, Zdhhc21, Zdhhc24, Zdhhc3, Zdhhc4, Zdhhc5, Zdhhc6, Zdhhc7, Zeb1, Zeb2, Zer1, Zfand1, Zfand2a, Zfand2b, Zfand3, Zfand5, Zfand6, Zfas1, Zfc3h1,
Zfp1006, Zfp1008, Zfp101, Zfp106, Zfp11, Zfp110, Zfp111, Zfp112, Zfp113, Zfp114, Zfp119a, Zfp119b, Zfp128, Zfp13, Zfp141, Zfp146, Zfp148, Zfp160, Zfp169, Zfp174, Zfp182, Zfp189, Zfp2, Zfp202, Zfp207,
Zfp212, Zfp213, Zfp219, Zfp229, Zfp235, Zfp236, Zfp239, Zfp24, Zfp248, Zfp251, Zfp260, Zfp263, Zfp266, Zfp267, Zfp27, Zfp275, Zfp276, Zfp277, Zfp28, Zfp280b, Zfp280c, Zfp280d, Zfp281, Zfp282, Zfp286,
Zfp292, Zfp30, Zfp300, Zfp316, Zfp318, Zfp319, Zfp322a, Zfp324, Zfp326, Zfp329, Zfp334, Zfp335, Zfp341, Zfp346, Zfp35, Zfp354b, Zfp354c, Zfp358, Zfp36, Zfp365, Zfp367, Zfp369, Zfp36l1, Zfp36l2, Zfp37,
Zfp382, Zfp383, Zfp384, Zfp386, Zfp39, Zfp397, Zfp398, Zfp40, Zfp407, Zfp408, Zfp41, Zfp410, Zfp414, Zfp420, Zfp426, Zfp429, Zfp438, Zfp444, Zfp446, Zfp451, Zfp454, Zfp455, Zfp456, Zfp457, Zfp458,
Zfp459, Zfp46, Zfp472, Zfp473, Zfp493, Zfp507, Zfp511, Zfp512, Zfp512b, Zfp513, Zfp516, Zfp523, Zfp524, Zfp526, Zfp532, Zfp54, Zfp553, Zfp558, Zfp560, Zfp563, Zfp566, Zfp568, Zfp57, Zfp574, Zfp575,
Zfp579, Zfp58, Zfp593, Zfp595, Zfp597, Zfp598, Zfp599, Zfp60, Zfp607b, Zfp609, Zfp61, Zfp617, Zfp619, Zfp62, Zfp622, Zfp623, Zfp628, Zfp637, Zfp638, Zfp64, Zfp644, Zfp646, Zfp65, Zfp655, Zfp658,
Zfp661, Zfp664, Zfp667, Zfp668, Zfp672, Zfp677, Zfp68, Zfp687, Zfp688, Zfp69, Zfp696, Zfp697, Zfp7, Zfp704, Zfp706, Zfp707, Zfp708, Zfp715, Zfp738, Zfp740, Zfp747, Zfp748, Zfp758, Zfp759, Zfp760,
Zfp763, Zfp764, Zfp764l1, Zfp768, Zfp770, Zfp777, Zfp784, Zfp786, Zfp791, Zfp799, Zfp800, Zfp809, Zfp81, Zfp810, Zfp82, Zfp820, Zfp825, Zfp830, Zfp839, Zfp84, Zfp85, Zfp850, Zfp865, Zfp867, Zfp868,
Zfp87, Zfp871, Zfp874b, Zfp879, Zfp882, Zfp9, Zfp91, Zfp93, Zfp932, Zfp933, Zfp935, Zfp938, Zfp94, Zfp940, Zfp941, Zfp942, Zfp944, Zfp945, Zfp948, Zfp950, Zfp953, Zfp956, Zfp958, Zfp960, Zfp961,
Zfp970, Zfp975, Zfp976, Zfp994, Zfp995, Zfpl1, Zfpm2, Zfr, Zfyve1, Zfyve16, Zfyve19, Zfyve21, Zfyve26, Zfyve27, Zgpat, Zgrf1, Zhx3, Zik1, Zkscan1, Zkscan14, Zkscan16, Zkscan3, Zkscan4, Zkscan5, Zkscan8,
Zmat1, Zmat2, Zmat3, Zmat5, Zmiz1, Zmiz2, Zmpste24, Zmym1, Zmym4, Zmym6, Zmynd12, Zmynd8, Znfx1, Zng1, Znhit1, Znhit3, Znhit6, Znrd2, Znrf1, Zpr1, Zranb1, Zranb2, Zscan12, Zscan20, Zscan21,
Zscan22, Zscan25, Zscan26, Zscan29, Zswim1, Zswim3, Zswim4, Zswim6, Zswim7, Zswim8, Zswim9, Zup1, Zw10, Zwilch, Zwint, Zxdc, Zyg11b, Zyx, Zzef1, Zzz3
